# regulation of actin cytoskeleton organization

Organism: Homo sapiens
Source: miEAA, miRPathDB GO Biological process mature

microRNAs (31):
hsa-miR-1-3p, hsa-miR-125a-5p, hsa-miR-126-3p, hsa-miR-130a-3p, hsa-miR-133a-3p, hsa-miR-133a-5p, hsa-miR-133b, hsa-miR-144-5p, hsa-miR-145-5p, hsa-miR-146a-5p, hsa-miR-190a-3p, hsa-miR-199a-5p, hsa-miR-200b-3p, hsa-miR-200c-3p, hsa-miR-206, hsa-miR-21-5p, hsa-miR-221-3p, hsa-miR-223-3p, hsa-miR-27a-3p, hsa-miR-29b-3p, hsa-miR-30c-5p, hsa-miR-31-5p, hsa-miR-320c, hsa-miR-329-3p, hsa-miR-34a-5p,
hsa-miR-448, hsa-miR-497-5p, hsa-miR-5011-5p, hsa-miR-574-3p, hsa-miR-625-3p, hsa-miR-663a
